# chr17 5228297 5239576

Organism: Gallus gallus
Source: miEAA, miRBase Cluster precursor

microRNAs (2):
gga-mir-455 gga-mir-6696
